ML152 Analog
Homo sapiens, Probes & Drugs

Targets (6):
- NPSR1 (neuropeptide S receptor 1): biochemical pActivity 5.3
- HSD17B10 (hydroxysteroid 17-beta dehydrogenase 10): biochemical pActivity 4.45
- GAA (alpha glucosidase): biochemical pActivity 4.4
- ALDH1A1 (aldehyde dehydrogenase 1 family member A1): biochemical pActivity 4.5
- HPGD (15-hydroxyprostaglandin dehydrogenase): biochemical pActivity 4.5
- KDM4E (lysine demethylase 4E): biochemical pActivity 4.65
